GO term: mitochondrion inheritance
Species: Drosophila melanogaster
Database: Gene Ontology annotations
Description: The distribution of mitochondria, including the mitochondrial genome, into daughter cells after mitosis or meiosis, mediated by interactions between mitochondria and the cytoskeleton.
Identifier: GO:0000001
Synonyms: mitochondrial inheritance
Parent terms: is a organelle inheritance; is a mitochondrion distribution
Aspect: biological process
Evidence codes: IMP mutant phenotype

Genes annotated directly (2):
- larp (La related protein): involved in, IMP PMID:17951964
- Pink1 (PTEN-induced putative kinase 1): acts upstream of, IMP PMID:30772175
